InterPro Predicted Protein Domain Annotations
Organism: Homo sapiens
Source: Harmonizome
Protein domains predicted for gene products based on sequence similarity to known domain signatures

## LSM-interacting domain
Genes: SART3

## Dpy-30 motif
Genes: AK7, DPY30, DYDC1, DYDC2, NME5

## Nitrogen permease regulator 3
Genes: NPRL3

## Myelin basic protein
Genes: MBP

## Potassium channel, voltage dependent, Kv1.3
Genes: KCNA3

## Magnesium transporter NIPA
Genes: NIPA1, NIPA2, NIPAL1, NIPAL2, NIPAL3, NIPAL4

## Alpha-crystallin, subunit A
Genes: LOC102724652

## Beta-microseminoprotein
Genes: MSMB, MSMP

## Guanylate kinase
Genes: GUK1

## TNF receptor-associated factor 6
Genes: TRAF6

## Two pore domain potassium channel, TRAAK
Genes: KCNK4

## Nuclear pore localisation protein NPL4
Genes: NPLOC4

## Paraneoplastic antigen Ma1
Genes: PNMA1

## CD36 antigen
Genes: CD36, SCARB1, SCARB2

## Surfactant-associated protein 2
Genes: SFTA2

## Transmembrane protein 223
Genes: TMEM223

## Ribose 5-phosphate isomerase, type A
Genes: RPIA

## Phosphoglycerate kinase, N-terminal
Genes: PGK1, PGK2

## CHD, C-terminal 2
Genes: CHD3, CHD4, CHD5

## Senescence/spartin-associated
Genes: SPART

## Nucleoporin, NUP53
Genes: NUP35

## Kelch repeat type 2
Genes: FBXO42, KLHDC3, KLHDC4, RABEPK

## Adenylylsulphate kinase
Genes: PAPSS1, PAPSS2

## Ribonuclease H1, eukaryote
Genes: RNASEH1

## Spermatogenesis-associated protein 3
Genes: SPATA3

## Potassium channel, voltage dependent, Kv3.1
Genes: KCNC1

## Polyamine biosynthesis domain
Genes: SMS, SRM

## Formin, protein diaphanous homologue 1
Genes: DIAPH1

## Caveolin
Genes: CAV1, CAV2, CAV3

## Nucleoporin Nup186/Nup192/Nup205
Genes: NUP205

